PMC8668154-NIHMS1759313-supplement-4.xlsx-FASTED H4K12bhb Only ISC up-Unnamed 1
Homo sapiens, Enrichr library Rummagene signatures

Study: PMC8668154
Set type: gene sets mined from supplementary tables of open-access papers
Resource: https://rummagene.com/

Labelled up (12):
ALDOC, ANKRD16, EEIG1, FUT1, GGT7, KANK3, ME3, NR1H4, NRN1, RAPGEFL1, RORC, RUFY2
